microRNA set: RPS6KA5
Species: Homo sapiens
Database: miEAA, TransmiR Transcription factors precursor

microRNAs (1):
hsa-mir-181a-2
